# ems (empty spiracles)

Organism: Drosophila melanogaster
Source: TFLink, small-scale evidence

Targets (2):
- ems (empty spiracles): DNase I footprinting,inferred by curator [ORegAnno,REDfly]; PMID 20965965, 26578589, 9491376
- rpr (reaper): electrophoretic mobility shift assay [REDfly]; PMID 19282966, 20965965
